protein methyltransferase activity (GO:0008276)
Saccharomyces cerevisiae, YeastEnrichr library GO Molecular Function 2018

Set type: genes annotated to a Gene Ontology molecular function

Genes (17):
- CTM1 (cytochrome c lysine N-methyltransferase)
- EFM1 (protein-lysine N-methyltransferase)
- EFM2 (S-adenosylmethionine-dependent methyltransferase)
- EFM3 (protein-lysine N-methyltransferase)
- EFM4 (Efm4p)
- EFM5 (protein-lysine N-methyltransferase)
- MTQ2 (S-adenosylmethionine-dependent methyltransferase)
- NNT1 (S-adenosylmethionine-dependent methyltransferase)
- RKM1 (protein-lysine N-methyltransferase)
- RKM2 (protein-lysine N-methyltransferase)
- RKM3 (protein-lysine N-methyltransferase)
- RKM4 (ribosomal lysine N-methyltransferase)
- SET1 (histone methyltransferase SET1)
- SET2 (histone methyltransferase SET2)
- TAE1 (N-terminal protein methyltransferase)
- TRM112 (RNA methylation protein TRM112)
- YMR027W (putative methyltransferase)
